Organism: Xenopus tropicalis
Source: Gene Ontology annotations
Aspect: molecular function
Evidence codes: IEA electronic annotation

Genes annotated directly (3):
- dgka: enables, IEA
- dgkq: enables, IEA
- dgkz: enables, IEA

GO term: alkylglycerol kinase activity
Catalysis of the reaction: 1-alkyl-sn-glycerol + ATP = 1-alkyl-sn-glycerol 3-phosphate + ADP + 2 H+.
Identifier: GO:0047649
Parent terms: is a kinase activity; is a phosphotransferase activity, alcohol group as acceptor
